# CD300A

Organism: Homo sapiens
Source: miEAA, miRTarBase mature

microRNAs (2):
- hsa-miR-128-3p
- hsa-miR-148b-3p
